Set: PMC2759177__F3
Species: Homo sapiens
Database: Harmonizome dataset PFOCR Pathway Figure Associations 2024
Description: Survival signals generated by PI3K and PLD that target mTOR (Pathway Figure Optical Character Recognition, )
Study: PMC2759177
Link: https://pfocr.wikipathways.org/figures/PMC2759177__F3.html
Set type: pathway
Association: protein-pathway associations extracted from figures in published literature
Measurement: association by literature curation

Genes (8):
BAD, GSK3B, MDM2, PDK1, PTEN, RHEB, TSC1, TSC2
